Organism: Homo sapiens
Source: Enrichr library Virus-Host PPI P-HIPSTer 2020
Set type: human proteins that interact, or are predicted to interact, with a virus or viral protein
Resource: http://phipster.org/

Genes (18):
- BAG3 (BAG cochaperone 3)
- VCAM1 (vascular cell adhesion molecule 1)
- ARHGEF4 (Rho guanine nucleotide exchange factor 4)
- NPM1 (nucleophosmin 1)
- CSNK2A1 (casein kinase 2 alpha 1)
- SUMO2 (small ubiquitin like modifier 2)
- FN1 (fibronectin 1)
- STAT1 (signal transducer and activator of transcription 1)
- STAT3 (signal transducer and activator of transcription 3)
- ICAM1 (intercellular adhesion molecule 1)
- GRB2 (growth factor receptor bound protein 2)
- BRCA1 (BRCA1 DNA repair associated)
- LILRB1 (leukocyte immunoglobulin like receptor B1)
- EP300 (EP300 lysine acetyltransferase)
- CD55 (CD55 molecule (Cromer blood group))
- SRC (SRC proto-oncogene, non-receptor tyrosine kinase)
- FLNA (filamin A)
- APP (amyloid beta precursor protein)

Set: Human TMEV-like cardiovirus capsid protein VP3
